Organism: Mus musculus (genes given as human orthologs)
Source: Harmonizome dataset MPO Gene-Phenotype Associations
Set type: phenotype
Association: gene-phenotype associations from phenotyping studies of knockout mice
Measurement: association by various assays depending on phenotype

Genes (9):
- AP3B1 (adaptor related protein complex 3 subunit beta 1)
- BLOC1S4 (biogenesis of lysosomal organelles complex 1 subunit 4)
- BLOC1S5 (biogenesis of lysosomal organelles complex 1 subunit 5)
- BLOC1S6 (biogenesis of lysosomal organelles complex 1 subunit 6)
- HPS1 (HPS1 biogenesis of lysosomal organelles complex 3 subunit 1)
- HPS5 (HPS5 biogenesis of lysosomal organelles complex 2 subunit 2)
- LYST (lysosomal trafficking regulator)
- MPIG6B (megakaryocyte and platelet inhibitory receptor G6b)
- RAB27A (RAB27A, member RAS oncogene family)

Gene list: decreased platelet atp level
reduced concentration of the major energy source adenosine triphosphate produced by dense bodies located in platelets (Mammalian Phenotype Ontology, MP_0009448)
Link: http://www.informatics.jax.org/searches/Phat.cgi?id=MP:0009448
